Disease: autosomal recessive nonsyndromic deafness 2
Species: Homo sapiens
Database: Rat Genome Database disease ontology annotations
Description: An autosomal recessive nonsyndromic deafness that has material basis in mutation in the MYO7A gene on chromosome 11q13.
Identifier: DOID:0110477
Synonyms: autosomal recessive deafness 2; AUTOSOMAL RECESSIVE NONSYNDROMIC HEARING LOSS 2; DFNB2; neurosensory nonsyndromic recessive deafness 2; NSRD2
Parent terms: is a autosomal recessive nonsyndromic deafness
Evidence codes: EXP inferred from experiment; IAGP association of genotype and phenotype; ISS sequence or structural similarity

Genes annotated directly (1):
- MYO7A (myosin VIIA): EXP from CTD; IAGP from ClinVar; IAGP from OMIM; 37 more
